Gene list: rhombomere 7
Species: Danio rerio
Database: FishEnrichr library Phenotype GeneRIF Predicted zscore
Set type: genes predicted for the term from their co-expression with genes already linked to it

Genes (98):
- sec31a (SEC31 homolog A, COPII coat complex component)
- smo (smoothened, frizzled class receptor)
- nrarpa (NOTCH regulated ankyrin repeat protein a)
- gli1 (GLI family zinc finger 1)
- fras1 (Fraser extracellular matrix complex subunit 1)
- sox11a (SRY-box transcription factor 11a)
- wnt5b (wingless-type MMTV integration site family, member 5b)
- fzd7a (frizzled class receptor 7a)
- sulf1 (sulfatase 1)
- hmcn2 (hemicentin 2)
- myf5 (myogenic factor 5)
- znf503 (zinc finger protein 503)
- cdkn1ca (cyclin dependent kinase inhibitor 1Ca)
- prtgb (protogenin homolog b (Gallus gallus))
- cdon (cell adhesion associated, oncogene regulated)
- foxc1a (forkhead box C1a)
- col4a5 (collagen type IV alpha 5 chain)
- cyp26c1 (cytochrome P450 family 26 subfamily C member 1)
- meis3 (myeloid ecotropic viral integration site 3)
- lama5 (laminin subunit alpha 5)
- gli2b (GLI family zinc finger 2b)
- fgfr1a (fibroblast growth factor receptor 1a)
- cxcl12b (C-X-C motif chemokine ligand 12b)
- meox1 (mesenchyme homeobox 1)
- arf1 (ARF GTPase 1)
- ephb4a (eph receptor B4a)
- fgfr2 (fibroblast growth factor receptor 2)
- dlx3b (distal-less homeobox 3b)
- greb1 (growth regulating estrogen receptor binding 1)
- ephb4b (eph receptor B4b)
- ascl1a (achaete-scute family bHLH transcription factor 1a)
- her8a (hairy-related 8a)
- cdh2 (cadherin 2, type 1, N-cadherin (neuronal))
- hoxb1a (homeobox B1a)
- ptch2 (patched 2)
- yap1 (Yes1 associated transcriptional regulator)
- net1 (neuroepithelial cell transforming 1)
- dbx1b (developing brain homeobox 1b)
- naca (nascent polypeptide associated complex subunit alpha)
- frem3 (Fras1 related extracellular matrix 3)
- pcdh18b (protocadherin 18b)
- vangl2 (VANGL planar cell polarity protein 2)
- lfng (LFNG O-fucosylpeptide 3-beta-N-acetylglucosaminyltransferase)
- tfap2c (transcription factor AP-2 gamma (activating enhancer binding protein 2 gamma))
- ascl1b (achaete-scute family bHLH transcription factor 1b)
- mdka (midkine a)
- nog1 (noggin 1)
- ajuba (ajuba LIM protein)
- gli2a (GLI family zinc finger 2a)
- hoxd4a (homeobox D4a)
- nr2e1 (nuclear receptor subfamily 2, group E, member 1)
- nr2f1a (nuclear receptor subfamily 2, group F, member 1a)
- pou3f2b (POU class 3 homeobox 2b)
- olig4 (oligodendrocyte transcription factor 4)
- epha4a (eph receptor A4a)
- ryk (receptor like tyrosine kinase)
- jam3b (junctional adhesion molecule 3b)
- tp63 (tumor protein p63)
- frem1b (Fras1 related extracellular matrix 1b)
- tfap2a (transcription factor AP-2 alpha)
- ewsr1a (EWS RNA binding protein 1a)
- zbtb16a (zinc finger and BTB domain containing 16a)
- col18a1a (collagen type XVIII alpha 1 chain a)
- gpc4 (glypican 4)
- nkx6-2 (NK6 homeobox 2)
- tnnt2c (troponin T2c, cardiac)
- neurog1 (neurogenin 1)
- notch3 (notch receptor 3)
- id1 (inhibitor of DNA binding 1, HLH protein)
- dag1 (dystroglycan 1)
- serpinh1b (serpin peptidase inhibitor, clade H (heat shock protein 47), member 1b)
- cemip2 (cell migration inducing hyaluronidase 2)
- her12 (hairy-related 12)
- hapln1a (hyaluronan and proteoglycan link protein 1a)
- pard6gb (par-6 family cell polarity regulator gamma b)
- dld (deltaD)
- igf2bp1 (insulin like growth factor 2 mRNA binding protein 1)
- dla (deltaA)
- boc (BOC cell adhesion associated, oncogene regulated)
- efemp2a (EGF-like fibulin extracellular matrix protein 2a)
- alcamb (activated leukocyte cell adhesion molecule b)
- ackr3b (atypical chemokine receptor 3b)
- plod1a (procollagen-lysine, 2-oxoglutarate 5-dioxygenase 1a)
- prdm12b (PR domain containing 12b)
- pitx3 (paired-like homeodomain 3)
- meis1b (Meis homeobox 1 b)
- selenoh (selenoprotein H)
- nkx6-1 (NK6 homeobox 1)
- amotl2a (angiomotin like 2a)
- col4a6 (collagen, type IV, alpha 6)
- smad1 (SMAD family member 1)
- lama1 (laminin subunit alpha 1)
- hoxc9a (homeobox C9a)
- lamb1a (laminin subunit beta 1a)
- fbn3 (fibrillin 3)
- wls (Wnt ligand secretion mediator)
- ccndx (cyclin Dx)
- cers2b (ceramide synthase 2b)
